# G protein-coupled receptor signaling pathway coupled to cGMP nucleotide second messenger

Organism: Caenorhabditis elegans
Source: Gene Ontology annotations
Aspect: biological process
Evidence codes: IMP mutant phenotype

The series of molecular signals generated as a consequence of a G protein-coupled receptor binding to its physiological ligand, followed by activation of guanylyl cyclase (GC) activity and a subsequent increase in the concentration of cyclic GMP (cGMP).

Genes annotated directly (2):
- tax-2 (Cyclic nucleotide-binding domain-containing protein): involved in, IMP (occurs in ASJ) PMID:20436480
- tax-4 (Cyclic nucleotide-gated channel): involved in, IMP (occurs in ASJ) PMID:20436480

Identifier: GO:0007199
Synonyms: G protein signaling, coupled to cGMP nucleotide second messenger; G protein signalling, coupled to cGMP nucleotide second messenger; G-protein coupled receptor signaling pathway coupled to cGMP nucleotide second messenger; G-protein signaling, coupled to cGMP nucleotide second messenger; G-protein signalling, coupled to cGMP nucleotide second messenger; GPCR signaling pathway via activation of guanylate cyclase activity
Parent terms: is a G protein-coupled receptor signaling pathway, coupled to cyclic nucleotide second messenger
